# hsa-miR-5683

Organism: Homo sapiens
Source: DIANA-TarBase v9

Targets supported by HITS-CLIP (62):
- AACS (acetoacetyl-CoA synthetase)
- ACADSB (acyl-CoA dehydrogenase short/branched chain)
- AMFR (autocrine motility factor receptor)
- ANKRD17 (ankyrin repeat domain 17)
- ARFGEF1 (ARF guanine nucleotide exchange factor 1)
- ARL6 (ARF like GTPase 6)
- ATP6V1E1 (ATPase H+ transporting V1 subunit E1)
- ATRX (ATRX chromatin remodeler)
- B3GALT1 (beta-1,3-galactosyltransferase 1)
- BPTF (bromodomain PHD finger transcription factor)
- BROX (BRO1 domain and CAAX motif containing)
- CAVIN2 (caveolae associated protein 2)
- CCNDBP1 (cyclin D1 binding protein 1)
- CLASP1 (cytoplasmic linker associated protein 1)
- CLMP (CXADR like cell adhesion molecule)
- CPE (carboxypeptidase E)
- CRIPT (CXXC repeat containing interactor of PDZ3 domain)
- DEDD (death effector domain containing)
- DOCK9 (dedicator of cytokinesis 9)
- DOK6 (docking protein 6)
- DPP6 (dipeptidyl peptidase like 6)
- EIF3K (eukaryotic translation initiation factor 3 subunit K)
- EPHA4 (EPH receptor A4)
- ETF1 (eukaryotic translation termination factor 1)
- FBXO32 (F-box protein 32)
- FEM1C (fem-1 homolog C)
- FLRT2 (fibronectin leucine rich transmembrane protein 2)
- HECA (HECA ribonucleoprotein granule regulator)
- HTT (huntingtin)
- ITGB8 (integrin subunit beta 8)
- KCND2 (potassium voltage-gated channel subfamily D member 2)
- LRIG1 (leucine rich repeats and immunoglobulin like domains 1)
- LRP12 (LDL receptor related protein 12)
- LRRC41 (leucine rich repeat containing 41)
- MB21D2 (Mab-21 domain containing 2)
- MED14 (mediator complex subunit 14)
- MEF2C (myocyte enhancer factor 2C)
- NDFIP2 (Nedd4 family interacting protein 2)
- NEMF (nuclear export mediator factor)
- NPTX1 (neuronal pentraxin 1)
- PLEKHA6 (pleckstrin homology domain containing A6)
- POU3F1 (POU class 3 homeobox 1)
- PRMT8 (protein arginine methyltransferase 8)
- PTPRD (protein tyrosine phosphatase receptor type D)
- RAB5B (RAB5B, member RAS oncogene family)
- RABGAP1L (RAB GTPase activating protein 1 like)
- RBM39 (RNA binding motif protein 39)
- RNF10 (ring finger protein 10)
- RYR2 (ryanodine receptor 2)
- SLC25A14 (solute carrier family 25 member 14)
- SMAD2 (SMAD family member 2)
- SMG1 (SMG1 nonsense mediated mRNA decay associated PI3K related kinase)
- SPCS2 (signal peptidase complex subunit 2)
- SRGAP1 (SLIT-ROBO Rho GTPase activating protein 1)
- SUGT1 (SGT1 assembly cochaperone of MIS12 kinetochore complex)
- THBS1 (thrombospondin 1)
- U2SURP (U2 snRNP associated SURP domain containing)
- UBA1 (ubiquitin like modifier activating enzyme 1)
- UBE2D1 (ubiquitin conjugating enzyme E2 D1)
- UBQLN1 (ubiquilin 1)
- UVRAG (UV radiation resistance associated)
- YTHDC1 (YTH N6-methyladenosine RNA binding protein C1)
